# Kinome_2119

Organism: Homo sapiens
Source: DSigDB
Evidence: kinase inhibitor profiling, Roche panel

Targets (5):
- CDK5 (cyclin dependent kinase 5): Ki 12.5893 nM
- CDK8 (cyclin dependent kinase 8): Ki 7.94328 nM
- CLK2 (CDC like kinase 2): Ki 5.01187 nM
- CLK4 (CDC like kinase 4): Ki 1.0 nM
- LTK (leukocyte receptor tyrosine kinase): Ki 12.5893 nM
